# pancreas development

Organism: Homo sapiens
Source: miEAA, miRPathDB GO Biological process mature

microRNAs (20):
hsa-miR-155-5p, hsa-miR-200b-3p, hsa-miR-200c-3p, hsa-miR-892b, hsa-miR-429, hsa-miR-625-3p, hsa-miR-200a-3p, hsa-miR-206, hsa-miR-34a-5p, hsa-miR-6740-5p, hsa-miR-9-5p, hsa-miR-9-3p, hsa-miR-203a-3p, hsa-miR-126-3p, hsa-miR-7152-5p, hsa-miR-140-5p, hsa-miR-451a, hsa-miR-138-5p, hsa-miR-223-3p, hsa-miR-339-3p
